RPS8 (Homo sapiens): relations recorded in curated interaction databases (part 1 of 2)

RPS8 interacts with AAR2 (BioGRID) [PMID 28515276]; AATF (BioGRID) [PMID 26186194, 33961781]; ABT1 (BioGRID) [PMID 33961781]; ACE2 (BioGRID) [PMID 36057605]; ACTB (IntAct) [PMID 15047060]; ADARB1 (BioGRID) [PMID 33961781]; ADRM1 (BioGRID) [PMID 22863883]; ADSS2 (BioGRID) [PMID 27684187]; AGO1 (IntAct) [PMID 17932509]; AGR2 (BioGRID) [PMID 30575818]; AHCYL2 (BioGRID) [PMID 26344197]; ANLN (BioGRID) [PMID 31586073]; ANXA1 (IntAct) [PMID 15047060]; ANXA2 (IntAct) [PMID 15047060]; ANXA6 (IntAct) [PMID 15047060]; API5 (BioGRID) [PMID 27684187]; AR (BioGRID) [PMID 32814769]; ARAF (BioGRID) [PMID 29777862]; ARIH2 (BioGRID) [PMID 31253590]; ARL13B (BioGRID) [PMID 35844135]; ARPC1B (BioGRID) [PMID 36380368]; ARRB1 (IntAct/BioGRID) [PMID 17620599]; ARRB2 (IntAct/BioGRID) [PMID 17620599]; ATF1 (BioGRID) [PMID 25192599]; ATG12 (BioGRID) [PMID 35271311].
RPS8 interacts with ATG13 (BioGRID) [PMID 35271311]; ATG4B (BioGRID) [PMID 35271311]; ATG7 (BioGRID) [PMID 35271311]; ATP1B2 (BioGRID) [PMID 26344197]; ATP1B3 (BioGRID) [PMID 26344197]; ATP5F1A (IntAct) [PMID 15047060]; ATXN2 (IntAct) [PMID 26184334]; ATXN3 (BioGRID) [PMID 30455355]; AURKB (BioGRID) [PMID 31586073]; BAG1 (BioGRID) [PMID 34428256]; BAG2 (IntAct) [PMID 18457437]; BAP1 (BioGRID) [PMID 35446349]; BIRC3 (BioGRID) [PMID 30948266]; BMI1 (IntAct) [PMID 34316702]; BMP4 (BioGRID) [PMID 27684187]; BRCA1 (BioGRID) [PMID 26831064]; BRD4 (BioGRID) [PMID 31239290]; BRD7 (BioGRID) [PMID 30940648]; BTF3 (BioGRID) [PMID 33644029]; BTRC (BioGRID) [PMID 36199071]; BYSL (BioGRID) [PMID 26344197, 35271311]; C1QBP (IntAct/BioGRID) [PMID 26184334, 32877691]; C1orf35 (BioGRID) [PMID 33961781]; C7orf50 (BioGRID) [PMID 33961781]; CALM1 (BioGRID) [PMID 15840729].
RPS8 interacts with CALM2 (BioGRID) [PMID 15840729]; CALM3 (BioGRID) [PMID 15840729]; CAND1 (IntAct/BioGRID) [PMID 21145461]; CAPRIN1 (BioGRID) [PMID 35271311]; CAPZB (BioGRID) [PMID 35271311]; CARD9 (BioGRID) [PMID 33961781]; CBX6 (BioGRID) [PMID 33961781]; CBX8 (IntAct/BioGRID) [PMID 26496610]; CCDC137 (BioGRID) [PMID 33961781]; CCDC59 (BioGRID) [PMID 33961781]; CCDC8 (BioGRID) [PMID 24711643]; CCNF (BioGRID) [PMID 33729478, 36114006]; CD247 (IntAct) [PMID 24502978]; CD4 (IntAct) [PMID 15047060]; CD81 (BioGRID) [PMID 23463506]; CDC5L (BioGRID) [PMID 33961781]; CDK12 (BioGRID) [PMID 33961781]; CDK2 (BioGRID) [PMID 21319273]; CDK7 (BioGRID) [PMID 36042349]; CDK9 (BioGRID) [PMID 26209609]; CEP135 (IntAct) [PMID 35709258]; CEP250 (BioGRID) [PMID 23443559]; CEP63 (IntAct) [PMID 35709258]; CFTR (IntAct) [PMID 29924966, 36012204]; CHD3 (BioGRID) [PMID 28977666].
RPS8 interacts with CHD4 (BioGRID) [PMID 28977666]; CHERP (IntAct/BioGRID) [PMID 26186194, 28514442, 33961781]; CHMP4B (BioGRID) [PMID 31586073]; CHMP4C (BioGRID) [PMID 31586073]; CIC (BioGRID) [PMID 29844126]; CIT (BioGRID) [PMID 31586073]; CMTR1 (BioGRID) [PMID 30320910]; CNBP (IntAct/BioGRID) [PMID 28514442, 33961781]; COP1 (BioGRID) [PMID 37689310]; COPS5 (IntAct/BioGRID) [PMID 21145461]; CRB1 (IntAct) [PMID 26184334]; CRBN (BioGRID) [PMID 26990986]; CSNK2A1 (BioGRID) [PMID 35271311]; CSNK2A2 (BioGRID) [PMID 35271311]; CTBP1 (IntAct) [PMID 31041561]; CTCF (BioGRID) [PMID 33961781, 35271311]; CTNNB1 (BioGRID) [PMID 27684187]; CUL1 (IntAct/BioGRID) [PMID 21145461]; CUL2 (IntAct/BioGRID) [PMID 21145461]; CUL3 (IntAct/BioGRID) [PMID 21145461, 35563538]; CUL4B (IntAct/BioGRID) [PMID 21145461]; CUL5 (IntAct/BioGRID) [PMID 21145461]; CUL7 (BioGRID) [PMID 24711643]; CYLD (BioGRID) [PMID 27591049]; DAP3 (BioGRID) [PMID 26186194, 33961781].
RPS8 interacts with DCAF1 (BioGRID) [PMID 22939629]; DCAF13 (BioGRID) [PMID 29499938]; DCUN1D1 (IntAct/BioGRID) [PMID 21145461]; DDRGK1 (BioGRID) [PMID 32807901]; DDX10 (BioGRID) [PMID 33961781]; DDX21 (BioGRID) [PMID 35271311]; DDX24 (BioGRID) [PMID 35864588]; DDX27 (BioGRID) [PMID 26186194, 33961781]; DDX31 (BioGRID) [PMID 33961781]; DDX3X (IntAct) [PMID 15047060]; DDX5 (IntAct) [PMID 15047060, 26184334]; DDX50 (BioGRID) [PMID 33961781]; DDX54 (BioGRID) [PMID 33961781]; DDX55 (BioGRID) [PMID 33961781]; DDX56 (BioGRID) [PMID 33961781]; DDX6 (IntAct/BioGRID) [PMID 26184334, 35271311]; DGCR8 (IntAct/BioGRID) [PMID 28514442]; DHRS2 (IntAct) [PMID 15047060]; DHX57 (BioGRID) [PMID 33961781]; DHX8 (BioGRID) [PMID 33961781]; DKC1 (IntAct/BioGRID) [PMID 26186194, 28514442, 33961781]; DLG2 (IntAct/BioGRID) [PMID 32296183]; DLG3 (IntAct/BioGRID) [PMID 32296183]; DNAJC2 (BioGRID) [PMID 35271311]; DNAJC8 (BioGRID) [PMID 33957083].
RPS8 interacts with DOT1L (BioGRID) [PMID 35850772]; DRG1 (BioGRID) [PMID 35271311]; DTX3 (BioGRID) [PMID 33403043]; DUX4 (IntAct/BioGRID) [PMID 26816005]; E2F1 (IntAct) [PMID 34591642]; E4F1 (IntAct/BioGRID) [PMID 28514442, 33961781]; EBNA1BP2 (IntAct/BioGRID) [PMID 26186194, 28514442, 33961781]; ECT2 (BioGRID) [PMID 31586073]; EDC3 (IntAct) [PMID 26184334]; EDC4 (IntAct) [PMID 26184334]; EED (BioGRID) [PMID 24457600]; EEF1A1 (BioGRID) [PMID 22939629, 26344197]; EEF1B2 (IntAct) [PMID 15047060]; EFTUD2 (BioGRID) [PMID 28515276]; EIF2S3 (BioGRID) [PMID 35271311]; EIF3B (IntAct/BioGRID) [PMID 15047060, 35271311]; EIF3C (IntAct) [PMID 15047060]; EIF3D (IntAct) [PMID 15047060]; EIF3E (IntAct/BioGRID) [PMID 15047060, 22863883, 26496610]; EIF3G (BioGRID) [PMID 35271311]; EIF3I (IntAct) [PMID 15047060]; EIF3K (IntAct) [PMID 15047060]; EIF3L (BioGRID) [PMID 22863883]; EIF3M (IntAct) [PMID 15047060]; EIF4A2 (IntAct) [PMID 15047060].
RPS8 interacts with EIF4A3 (IntAct/BioGRID) [PMID 23084401]; EIF4B (BioGRID) [PMID 29228324]; EIF4ENIF1 (IntAct) [PMID 26184334]; EIF5 (BioGRID) [PMID 35271311]; EMC4 (BioGRID) [PMID 35271311]; EMC8 (BioGRID) [PMID 35271311]; EMC9 (BioGRID) [PMID 35271311]; ENO1 (IntAct) [PMID 15047060]; ENY2 (BioGRID) [PMID 35271311]; EPB41L4B (BioGRID) [PMID 33961781]; EPB41L5 (BioGRID) [PMID 33961781]; ESF1 (BioGRID) [PMID 33961781]; ESR1 (IntAct/BioGRID) [PMID 20308691, 21182205]; EZH2 (BioGRID) [PMID 36517590]; FANCD2 (BioGRID) [PMID 31180492]; FARSB (IntAct) [PMID 15047060]; FAU (IntAct) [PMID 25901680, 29143818]; FBL (BioGRID) [PMID 22939629]; FBP1 (BioGRID) [PMID 32041737]; FBXO25 (BioGRID) [PMID 20473970]; FBXW7 (BioGRID) [PMID 33658012]; FGF13 (BioGRID) [PMID 33961781]; FLG2 (IntAct) [PMID 26184334]; FN1 (BioGRID) [PMID 19738201]; FOLR1 (BioGRID) [PMID 34185411].
RPS8 interacts with FOXA1 (BioGRID) [PMID 30572598]; FTH1 (BioGRID) [PMID 35271311]; FTSJ3 (BioGRID) [PMID 33961781]; FUS (IntAct/BioGRID) [PMID 25192599, 27460707]; FZR1 (BioGRID) [PMID 33306668]; G3BP1 (IntAct/BioGRID) [PMID 34901782, 35271311]; G3BP2 (IntAct/BioGRID) [PMID 34901782, 35271311]; GAB2 (IntAct/BioGRID) [PMID 31980649]; GABARAP (IntAct) [PMID 20562859]; GABARAPL1 (IntAct) [PMID 20562859]; GABARAPL2 (IntAct) [PMID 20562859]; GADD45GIP1 (IntAct/BioGRID) [PMID 26186194, 28514442, 33961781]; GAN (BioGRID) [PMID 26460568]; GAPDH (IntAct) [PMID 15047060]; GNAI2 (IntAct) [PMID 15047060]; GNL2 (BioGRID) [PMID 33961781]; GNL3 (BioGRID) [PMID 22939629]; GPATCH1 (BioGRID) [PMID 22939629]; GPATCH11 (IntAct/BioGRID) [PMID 26186194, 28514442]; GPATCH4 (IntAct/BioGRID) [PMID 28514442, 33961781]; GRB2 (IntAct) [PMID 12577067]; GRSF1 (BioGRID) [PMID 32877691]; GSK3A (IntAct/BioGRID) [PMID 27684187, 30824926]; GSPT1 (BioGRID) [PMID 35271311]; GTPBP4 (BioGRID) [PMID 33961781].
RPS8 interacts with H1-4 (BioGRID) [PMID 33961781]; H2AB2 (BioGRID) [PMID 33961781]; H2AB3 (BioGRID) [PMID 33961781]; H2AC21 (IntAct/BioGRID) [PMID 26186194, 28514442, 33961781]; H2BC10 (IntAct) [PMID 15047060]; H2BC4 (IntAct) [PMID 15047060]; H2BC6 (IntAct) [PMID 15047060]; H2BC7 (IntAct) [PMID 15047060]; H2BC8 (IntAct) [PMID 15047060]; H4C1 (BioGRID) [PMID 30804502]; H4C11 (BioGRID) [PMID 30804502]; H4C12 (BioGRID) [PMID 30804502]; H4C13 (BioGRID) [PMID 30804502]; H4C14 (BioGRID) [PMID 30804502]; H4C15 (BioGRID) [PMID 30804502]; H4C16 (BioGRID) [PMID 30804502]; H4C2 (BioGRID) [PMID 30804502]; H4C3 (BioGRID) [PMID 30804502]; H4C4 (BioGRID) [PMID 30804502]; H4C5 (BioGRID) [PMID 30804502]; H4C6 (BioGRID) [PMID 30804502]; H4C8 (BioGRID) [PMID 30804502]; H4C9 (BioGRID) [PMID 30804502]; HADHB (BioGRID) [PMID 22939629]; HDAC5 (BioGRID) [PMID 21081666].
RPS8 interacts with HDAC6 (BioGRID) [PMID 35676659]; HEXIM1 (BioGRID) [PMID 29845934]; HMGB1 (IntAct/BioGRID) [PMID 29721183]; HMGB2 (BioGRID) [PMID 35271311]; HMGN2 (IntAct/BioGRID) [PMID 30021884]; HNRNPA1 (IntAct/BioGRID) [PMID 15047060, 22939629, 26184334]; HNRNPA2B1 (IntAct) [PMID 15047060, 26184334]; HNRNPA3 (IntAct) [PMID 26184334]; HNRNPD (IntAct) [PMID 15047060]; HNRNPH1 (IntAct) [PMID 15047060]; HNRNPH2 (IntAct) [PMID 26184334]; HNRNPK (IntAct) [PMID 16518874]; HNRNPM (BioGRID) [PMID 22939629]; HNRNPU (IntAct/BioGRID) [PMID 22939629, 26496610]; HP1BP3 (BioGRID) [PMID 26186194, 33961781]; HSF1 (BioGRID) [PMID 36339263]; HSP90AA1 (IntAct) [PMID 15047060]; HSP90AA5P (BioGRID) [PMID 22939629]; HSP90AB1 (IntAct) [PMID 15047060]; HSPA5 (BioGRID) [PMID 36042349]; HSPA8 (IntAct/BioGRID) [PMID 15047060, 27684187]; HSPD1 (IntAct) [PMID 15047060]; HUWE1 (BioGRID) [PMID 25147182]; IBTK (IntAct/BioGRID) [PMID 26496610]; ICAM1 (BioGRID) [PMID 23463506].
RPS8 interacts with IFI16 (BioGRID) [PMID 31665637]; IGF2BP3 (BioGRID) [PMID 35031058]; IGSF8 (BioGRID) [PMID 23463506]; ILF2 (BioGRID) [PMID 22939629]; ILF3 (BioGRID) [PMID 22939629, 35271311]; IMP3 (BioGRID) [PMID 33961781]; INAVA (IntAct/BioGRID) [PMID 29420262]; INO80B (BioGRID) [PMID 28561026]; INS (BioGRID) [PMID 32457219]; IPO4 (IntAct/BioGRID) [PMID 26186194, 28514442, 33961781, 35271311]; ITFG1 (BioGRID) [PMID 25437307]; ITGA4 (BioGRID) [PMID 22623428]; JUN (IntAct) [PMID 25609649]; KBTBD4 (BioGRID) [PMID 33417871]; KIF14 (BioGRID) [PMID 31586073]; KIF20A (BioGRID) [PMID 31586073]; KIF23 (BioGRID) [PMID 31586073]; KLF4 (IntAct/BioGRID) [PMID 35140242]; KNOP1 (IntAct/BioGRID) [PMID 28514442, 33961781]; KPNA5 (BioGRID) [PMID 26344197]; KPNB1 (IntAct) [PMID 15047060]; KRI1 (BioGRID) [PMID 33961781]; KRR1 (BioGRID) [PMID 26186194, 33961781]; L1TD1 (IntAct) [PMID 25702638]; LARP1 (BioGRID) [PMID 22863883, 33961781].
RPS8 interacts with LARP7 (IntAct/BioGRID) [PMID 26186194, 26725010, 28514442, 29845934, 33961781]; LCK (IntAct/BioGRID) [PMID 15047060, 34079125]; LGALS9 (BioGRID) [PMID 31995728]; LIN28A (IntAct) [PMID 34816099]; LLPH (BioGRID) [PMID 26186194, 33961781]; LOXL2 (BioGRID) [PMID 31409639]; LRP4 (IntAct) [PMID 31585087]; LRPPRC (IntAct) [PMID 15047060]; LRRC59 (BioGRID) [PMID 32788342]; LRRK2 (IntAct/BioGRID) [PMID 18214993, 24725412, 31046837]; LSM12 (IntAct) [PMID 26184334]; LSM14A (IntAct) [PMID 26184334]; LSM2 (IntAct) [PMID 26184334]; LTV1 (BioGRID) [PMID 33961781]; LUC7L (BioGRID) [PMID 33961781]; MAGEB2 (BioGRID) [PMID 33961781]; MAGOH (IntAct/BioGRID) [PMID 23084401]; MAP1B (IntAct) [PMID 26184334]; MAP1LC3A (IntAct) [PMID 20562859]; MAP1LC3B (IntAct) [PMID 20562859]; MAP3K1 (IntAct) [PMID 14743216]; MAP3K14 (IntAct) [PMID 14743216]; MAPT (IntAct) [PMID 26269332, 35063084]; MBD4 (BioGRID) [PMID 31476572]; MBD6 (BioGRID) [PMID 36180891].
RPS8 interacts with MCM2 (BioGRID) [PMID 25963833]; MCRIP1 (IntAct) [PMID 26184334]; MCRIP2 (IntAct) [PMID 26184334]; MECP2 (IntAct/BioGRID) [PMID 28514442, 33961781]; MEN1 (BioGRID) [PMID 35850772]; MEPCE (BioGRID) [PMID 29845934]; METAP2 (BioGRID) [PMID 35271311]; METTL14 (IntAct/BioGRID) [PMID 29507755]; METTL17 (BioGRID) [PMID 33961781]; MICALL2 (BioGRID) [PMID 36307841]; MID1 (BioGRID) [PMID 18172692]; MKI67 (IntAct/BioGRID) [PMID 26949251]; MKRN1 (BioGRID) [PMID 31640799]; MME (IntAct) [PMID 15047060]; MOSPD2 (IntAct) [PMID 29858488]; MPHOSPH10 (BioGRID) [PMID 33961781]; MRPL1 (IntAct/BioGRID) [PMID 26186194, 28514442, 33961781]; MRPL10 (IntAct/BioGRID) [PMID 26186194, 28514442, 33961781]; MRPL11 (IntAct/BioGRID) [PMID 28514442, 33961781]; MRPL12 (BioGRID) [PMID 33961781]; MRPL13 (IntAct/BioGRID) [PMID 26186194, 28514442, 33961781]; MRPL15 (IntAct/BioGRID) [PMID 26186194, 28514442, 33961781]; MRPL16 (IntAct/BioGRID) [PMID 26186194, 28514442, 33961781]; MRPL17 (IntAct/BioGRID) [PMID 26186194, 28514442, 33961781]; MRPL18 (IntAct/BioGRID) [PMID 26186194, 28514442, 33961781].
RPS8 interacts with MRPL19 (IntAct/BioGRID) [PMID 26186194, 28514442, 33961781]; MRPL2 (IntAct/BioGRID) [PMID 26186194, 28514442, 33961781]; MRPL20 (BioGRID) [PMID 26186194]; MRPL21 (BioGRID) [PMID 26186194, 33961781]; MRPL22 (IntAct/BioGRID) [PMID 26186194, 28514442, 33961781]; MRPL23 (BioGRID) [PMID 26186194, 33961781]; MRPL24 (IntAct/BioGRID) [PMID 26186194, 28514442, 33961781]; MRPL27 (IntAct/BioGRID) [PMID 26186194, 28514442, 33961781]; MRPL28 (IntAct/BioGRID) [PMID 26186194, 28514442, 33961781]; MRPL3 (IntAct/BioGRID) [PMID 26186194, 28514442, 33961781]; MRPL30 (IntAct/BioGRID) [PMID 26186194, 28514442, 33961781]; MRPL32 (IntAct/BioGRID) [PMID 26186194, 28514442, 33961781]; MRPL34 (IntAct/BioGRID) [PMID 26186194, 28514442]; MRPL35 (BioGRID) [PMID 33961781]; MRPL37 (BioGRID) [PMID 33961781]; MRPL38 (IntAct/BioGRID) [PMID 26186194, 28514442, 33961781]; MRPL4 (BioGRID) [PMID 33961781]; MRPL40 (IntAct/BioGRID) [PMID 26186194, 28514442, 33961781]; MRPL41 (BioGRID) [PMID 33961781]; MRPL43 (BioGRID) [PMID 26186194, 33961781]; MRPL44 (IntAct/BioGRID) [PMID 26186194, 28514442, 33961781]; MRPL45 (IntAct/BioGRID) [PMID 26186194, 28514442, 33961781]; MRPL46 (BioGRID) [PMID 26186194, 33961781]; MRPL47 (IntAct/BioGRID) [PMID 26186194, 28514442, 33961781]; MRPL48 (BioGRID) [PMID 33961781].
RPS8 interacts with MRPL49 (IntAct/BioGRID) [PMID 26186194, 28514442, 33961781]; MRPL50 (BioGRID) [PMID 33961781]; MRPL51 (IntAct/BioGRID) [PMID 26186194, 28514442, 33961781]; MRPL52 (BioGRID) [PMID 33961781]; MRPL55 (BioGRID) [PMID 33961781]; MRPL57 (IntAct/BioGRID) [PMID 28514442, 33961781]; MRPL58 (IntAct/BioGRID) [PMID 26186194, 28514442, 33961781]; MRPL9 (BioGRID) [PMID 26186194, 33961781]; MRPS11 (IntAct/BioGRID) [PMID 26186194, 28514442, 33961781]; MRPS14 (IntAct/BioGRID) [PMID 26186194, 28514442]; MRPS15 (BioGRID) [PMID 33961781]; MRPS18A (BioGRID) [PMID 33961781]; MRPS22 (BioGRID) [PMID 26186194]; MRPS24 (BioGRID) [PMID 26186194, 33961781]; MRPS25 (BioGRID) [PMID 26186194, 33961781]; MRPS26 (BioGRID) [PMID 26186194, 33961781]; MRPS27 (BioGRID) [PMID 26186194, 33961781]; MRPS30 (IntAct/BioGRID) [PMID 26186194, 28514442, 33961781]; MRPS31 (IntAct/BioGRID) [PMID 26186194, 28514442]; MRPS33 (BioGRID) [PMID 26186194, 33961781]; MRPS34 (BioGRID) [PMID 26186194, 33961781]; MRPS35 (IntAct/BioGRID) [PMID 28514442, 33961781]; MRPS5 (IntAct/BioGRID) [PMID 26186194, 28514442, 33961781]; MRPS7 (IntAct/BioGRID) [PMID 26186194, 28514442, 33961781]; MRPS9 (IntAct/BioGRID) [PMID 26186194, 28514442, 33961781].
RPS8 interacts with MSX2 (BioGRID) [PMID 35356984]; MTF1 (BioGRID) [PMID 28416769]; MYBBP1A (BioGRID) [PMID 22939629, 33961781]; MYC (BioGRID) [PMID 29467282, 30415952, 35013218, 36424410]; MYCN (BioGRID) [PMID 35013218]; MYL12A (IntAct) [PMID 15047060]; MYL6 (IntAct) [PMID 15047060]; NAA40 (BioGRID) [PMID 33916271]; NAT10 (IntAct/BioGRID) [PMID 26186194, 28514442, 33961781]; NBEAL2 (IntAct) [PMID 29187380]; NCAPD3 (IntAct) [PMID 29028794]; NCAPH (BioGRID) [PMID 35271311]; NCAPH2 (BioGRID) [PMID 35271311]; NCBP2 (IntAct) [PMID 32960270]; NCL (IntAct/BioGRID) [PMID 15047060, 26344197, 27049334]; NDN (BioGRID) [PMID 32529326]; NDRG1 (IntAct/BioGRID/HPRD) [PMID 17220478]; NEDD8 (IntAct/BioGRID) [PMID 18274552, 21145461]; NENF (BioGRID) [PMID 22939629]; NFKB2 (IntAct) [PMID 14743216]; NFX1 (BioGRID) [PMID 31059266]; NGDN (BioGRID) [PMID 26186194, 33961781]; NIFK (IntAct/BioGRID) [PMID 22939629, 26186194, 28514442]; NLRP7 (BioGRID) [PMID 33838681]; NMRAL1 (BioGRID) [PMID 31796584].
RPS8 interacts with NOC3L (BioGRID) [PMID 33961781]; NOL10 (BioGRID) [PMID 26186194, 33961781]; NOL12 (BioGRID) [PMID 33961781]; NOM1 (IntAct/BioGRID) [PMID 21576267, 33961781]; NOP16 (BioGRID) [PMID 33961781]; NOP2 (BioGRID) [PMID 22939629]; NOP53 (BioGRID) [PMID 33961781]; NOP56 (BioGRID) [PMID 12777385, 22939629]; NOP58 (BioGRID) [PMID 22939629]; NOP9 (IntAct/BioGRID) [PMID 26496610]; NPM1 (IntAct/BioGRID) [PMID 15047060, 26186194, 26496610, 35271311]; NPM3 (BioGRID) [PMID 33961781, 35271311]; NR2C2 (BioGRID) [PMID 30463901]; NSA2 (BioGRID) [PMID 26186194]; NSD2 (BioGRID) [PMID 31248990]; NTRK1 (BioGRID) [PMID 25921289]; NUDCD2 (BioGRID) [PMID 32665550]; NUFIP2 (IntAct) [PMID 26184334]; OBSL1 (BioGRID) [PMID 24711643]; OTUD6B (BioGRID) [PMID 36059274]; PABPC1 (IntAct/BioGRID) [PMID 26184334, 26344197]; PABPC3 (IntAct) [PMID 26184334]; PAFAH1B1 (BioGRID) [PMID 37689310]; PAGE4 (BioGRID) [PMID 32698014]; PAK1IP1 (BioGRID) [PMID 33961781].
RPS8 interacts with PAK4 (IntAct) [PMID 29100370]; PAN2 (BioGRID) [PMID 23398456]; PARP1 (BioGRID) [PMID 24140708]; PCBP1 (BioGRID) [PMID 27684187]; PCDH7 (BioGRID) [PMID 36762613]; PDE4B (BioGRID) [PMID 34039624]; PDZD8 (BioGRID) [PMID 35271311]; PGR (IntAct) [PMID 33846359]; PHB1 (IntAct/BioGRID) [PMID 15047060, 27025967]; PHF6 (BioGRID) [PMID 33961781]; PIH1D1 (BioGRID) [PMID 28515276]; PINK1 (BioGRID) [PMID 31300519]; POC5 (IntAct) [PMID 35709258]; POT1 (BioGRID) [PMID 20811636]; PPAN (BioGRID) [PMID 33961781]; PPARG (BioGRID) [PMID 30699358]; PPIE (BioGRID) [PMID 27684187]; PPP1CA (BioGRID) [PMID 29669786]; PPP1CC (BioGRID) [PMID 30344098]; PPP2R1A (BioGRID) [PMID 18172692]; PPP2R2B (IntAct) [PMID 19156129]; PRC1 (BioGRID) [PMID 31586073]; PRKAB2 (IntAct) [PMID 24625528]; PRKN (BioGRID) [PMID 24244333, 32929329, 35256949, 35509820]; PRKRA (BioGRID) [PMID 33961781].
RPS8 interacts with PRMT1 (BioGRID) [PMID 34728620]; PRPF8 (BioGRID) [PMID 28515276]; PRRC2A (BioGRID) [PMID 33961781]; PRRC2C (BioGRID) [PMID 33961781]; PSMC1 (BioGRID) [PMID 22863883]; PSMC6 (BioGRID) [PMID 22863883]; PSMD1 (BioGRID) [PMID 22863883]; PSMD11 (BioGRID) [PMID 22863883]; PSMD13 (BioGRID) [PMID 22863883]; PSMD3 (BioGRID) [PMID 22863883]; PSMD8 (BioGRID) [PMID 22863883]; PSPC1 (BioGRID) [PMID 35271311]; PTCD3 (IntAct/BioGRID) [PMID 26186194, 28514442, 33961781]; PUM3 (IntAct/BioGRID) [PMID 26186194, 28514442, 33961781]; PURA (BioGRID) [PMID 26186194, 33961781]; PURB (BioGRID) [PMID 33961781]; PURG (BioGRID) [PMID 33961781]; PYM1 (BioGRID) [PMID 22863883]; RACK1 (IntAct/BioGRID) [PMID 15047060, 22863883, 25901680, 29143818, 35271311]; RAN (IntAct) [PMID 15047060]; RARA (BioGRID) [PMID 26186194, 26496610, 35271311]; RBM19 (IntAct/BioGRID) [PMID 26186194, 28514442, 33961781]; RBM34 (IntAct/BioGRID) [PMID 26186194, 28514442, 33961781]; RBM39 (BioGRID) [PMID 28302793, 35271311]; RBM4 (IntAct/BioGRID) [PMID 28514442].